Organism: Mus musculus
Source: Gene Ontology annotations
Aspect: biological process
Evidence codes: IEA electronic annotation; IMP mutant phenotype

Genes annotated directly (2):
- Lamb2 (laminin, beta 2): acts upstream of or within, IMP (occurs in glomerular tuft; results in development of podocyte) PMID:16886065
- Nphs2 (nephrosis 2, podocin): involved in, IEA

GO term: metanephric podocyte development
The process whose specific outcome is the progression of a metanephric glomerular visceral epithelial cell over time, from its formation to the mature structure. A metanephric glomerular visceral epithelial cell is a specialized epithelial cell that contains 'feet' that interdigitate with the 'feet' of other glomerular epithelial cells in the metanephros.
Identifier: GO:0072249
Synonyms: metanephric glomerular visceral epithelial cell development
Parent terms: is a podocyte development; is a metanephric glomerular epithelial cell development; part of metanephric podocyte differentiation
